GO term: cellular response to leptin stimulus
Species: Homo sapiens
Database: Gene Ontology annotations
Description: Any process that results in a change in state or activity of a cell (in terms of movement, secretion, enzyme production, gene expression, etc.) as a result of a leptin stimulus. Leptin is a hormone manufactured primarily in the adipocytes of white adipose tissue, and the level of circulating leptin is directly proportional to the total amount of fat in the body. It plays a key role in regulating energy intake and energy expenditure, including appetite and metabolism.
Identifier: GO:0044320
Parent terms: is a cellular response to hormone stimulus; is a response to leptin
Child terms with annotated genes: leptin-mediated signaling pathway (9)
Aspect: biological process
Evidence codes: IDA direct assay; IEA electronic annotation; ISS sequence or structural similarity

Genes annotated directly (4):
- LEP (leptin): involved in, IDA PMID:17344214
- NR4A3 (nuclear receptor subfamily 4 group A member 3): involved in, ISS; IEA
- STAT3 (signal transducer and activator of transcription 3): involved in, IDA PMID:17344214
- GCK (glucokinase): involved in, ISS

Genes annotated directly: involved in, IEA (6):
- INHBB (inhibin subunit beta B)
- FGB (fibrinogen beta chain)
- CA3 (carbonic anhydrase 3)
- FGF23 (fibroblast growth factor 23)
- PID1 (phosphotyrosine interaction domain containing 1)
- CCNA2 (cyclin A2)

Further genes annotated to more specific terms (7):
BBS2, SIRT1, ADIPOR1, MKKS, BBS4, UGCG, LEPR
